ZNF783 (zinc finger protein 783)
Homo sapiens, ChEA3 tissue library, adipose

Content: genes co-expressed with the factor in samples of this tissue

Co-expressed genes (300):
TUBGCP6, RP4-800G7.2, CCNL2, AKAP17A, MAN2C1, PIGG, HDAC7, ZNF276, TBCD, GIGYF1, LENG8, MAU2, APBB3, SNRNP70, JMJD7-PLA2G4B, MAPK8IP3, MLLT6, ZNF862, SH2B1, WASH2P, MZF1, NISCH, SIN3B, SUPT5H, ENGASE,
CDK9, SUGP2, CNOT12, PLD2, ACIN1, FHIP2B, NSUN5P1, MBD1, MYO15B, VARS2, ECE1, TTC7A, PPT2, KHNYN, CRAMP1, C15orf62, MAP3K6, STAG3L5P, TTLL3, RECQL5, SLC12A4, LZTR1, PILRB, STAT6, PNPLA7,
EHBP1L1, FCHSD1, TAF1C, INO80E, NUMA1, MCM3AP, LAMB2, CENPT, IKBKB, LMBR1L, NPIPA1, ASXL1, LCAT, STX16-NPEPL1, SNX33, FAM193B, NEIL1, TMEM63A, CDK10, BRD2, WASH6P, ADD1, MTMR9LP, ANAPC2, RP5-966M1.6,
FAM229A, LEMD2, ARHGEF17, ARHGEF1, PNKP, IGHMBP2, HIP1R, PCED1A, RGL2, TRIM65, HDAC6, EXOC3, ZNF496, TAOK2, INPP5E, TYK2, TSC2, SUN1, NBEAL2, PEAR1, AC255361.1, SLC25A29, CEP164, CYBC1, RAPGEF3,
MUM1, FAM156A, GABBR1, HDAC10, TNS2, NLRP1, NOD1, XRCC3, PKD1P6, BBS1, RP11-514P8.6, TNFRSF14, EME2, H6PD, UBA7, KAT2A, ALS2CL, FGFR1, INTS3, RNF31, PRSS53, SH3GLB2, STAT2, TEP1, SRRT,
SF1, MTHFSD, CSNK1D, DIDO1, EXD3, KIFC2, CTDSP2, ARRDC1, DENND4B, TRMU, ZNF251, SCARF1, NFE2L1, RTEL1-TNFRSF6B, PHLDB1, CROCC, RP11-864I4.1, PML, NPEPL1, STX16, RP11-22B23.1, CAVIN1, PAN2, PLXND1, NXF1,
TNK2, FLII, MINK1, WDR27, SFSWAP, SLC35E2B, SLC9A8, GAK, TEPSIN, IFFO1, STRADA, COQ8B, NOTCH4, PIP4K2B, MED22, PLCG1, WASH5P, CORO6, ATG4B, CABIN1, ZSCAN18, TBC1D17, RAPGEF1, POLM, WDR6,
RP11-274B21.4, TOM1L2, PBXIP1, UBAP1L, GRK2, USP19, SGSM2, ATF6B, CRTC1, MPRIP, CSNK1E, MUS81, DHX16, BAZ2A, ARHGAP33, PPIL2, COL18A1, ULK3, PXN, STARD3, ADAMTS10, ARHGAP27, PLXNB3, WRAP73, LIMS2,
ABTB1, AMOTL2, TRIP10, DCHS1, CPSF7, ABR, HOXD4, TRAF1, NCKAP5L, INTS11, DELE1, LTBP3, WWC3, MPP3, ZMIZ2, DPH7, LTB4R2, FLYWCH1, INF2, PRRC2B, MYO1C, POLG, ACSS1, TINAGL1, RALGDS,
ILF3, TNFAIP2, RP11-949J7.8, MAML1, ZNF76, TTC31, ZC3H7B, INPPL1, HSPG2, CDK5RAP3, ITGA7, SS18L1, PHF1, RAB11FIP3, FHIP1B, HSF4, STK11IP, CPSF1, TBC1D9B, GPAT4, PHC1, KLHL36, DDX11, LRP5L, PHYKPL,
AP000347.2, EGLN2, AC009336.19, ZFYVE27, ARHGAP4, FBXL6, SNRNP200, MICAL3, TLN1, MAFK, CHKB, RABL2B, ARAP1, GSDMD, DGCR2, GORASP1, TBC1D2B, EML3, ZNF316, DGCR8, MMS19, TRPV1, NPDC1, MBD6, MRI1,
BAG6, CORO7, FCSK, POLL, INTS15, PBX2, KDM2A, NUCB1, PHF2, PLA2G6, CSAD, SMPD4, TMPRSS9, MCF2L, CCAR2, OSBPL5, CYP2D8P, STAG3, TOP3B, DOCK6, PRICKLE4, PKD1P1, LGI4, LY6G5B, MED24
